Loss of Function of SMAD4 in Cancer
Homo sapiens, miEAA, miRPathDB Reactome mature

microRNAs (14):
- hsa-miR-125a-5p
- hsa-miR-145-5p
- hsa-miR-146a-5p
- hsa-miR-15b-5p
- hsa-miR-18a-5p
- hsa-miR-199a-5p
- hsa-miR-200a-3p
- hsa-miR-203a-3p
- hsa-miR-205-5p
- hsa-miR-27a-3p
- hsa-miR-27b-3p
- hsa-miR-323a-3p
- hsa-miR-6072
- hsa-miR-6891-3p
